# hydrolase activity, acting on ester bonds

Organism: Candida tropicalis MYA-3404
Source: Gene Ontology annotations
Aspect: molecular function
Evidence codes: IEA electronic annotation

Catalysis of the hydrolysis of any ester bond.

Genes annotated directly: enables, IEA (10):
- CTRG_06109 (putative lipase)
- CTRG_02569 (uncharacterized protein)
- CTRG_05913 (uncharacterized protein)
- RAD2 (ssDNA endodeoxyribonuclease)
- CTRG_00417 (multifunctional nuclease)
- CTRG_04738 (uncharacterized protein)
- IAH1 (isoamyl acetate-hydrolyzing esterase)
- DBR1 (RNA lariat debranching enzyme)
- CTRG_03652 (uncharacterized protein)
- CTRG_04299 (retromer subunit)

Further genes annotated to more specific terms (140):
- IRE1 (bifunctional endoribonuclease/protein kinase)
- CTRG_00898 (histidine phosphatase family protein)
- PTC4 (type 2C protein phosphatase)
- CTRG_05671 (putative phosphomutase)
- PLD1 (phospholipase D)
- CTRG_03234 (aminoacyl-tRNA hydrolase)
- CTRG_05775 (phosphatidylinositol-3-/phosphoinositide 5-phosphatase)
- RNH35 (ribonuclease H2 catalytic subunit)
- ACH1 (acetyl-CoA hydrolase)
- CTRG_02895 (lysophospholipase 2 precursor)
- CTRG_02214 (ribonuclease H family protein)
- PPT1 (protein serine/threonine phosphatase)
- CTRG_01006 (uncharacterized protein)
- CDC14 (phosphoprotein phosphatase)
- SSU72 (RNA polymerase II subunit A C-terminal domain phosphatase)
- CTRG_05610 (protein serine/threonine phosphatase)
- FBP1 (fructose 1,6-bisphosphate 1-phosphatase)
- GLO2 (hydroxyacylglutathione hydrolase)
- CTRG_04695 (triacylglycerol lipase)
- CTRG_03247 (repressible alkaline phosphatase precursor)
- CTRG_02095 (uncharacterized protein)
- CTRG_03230 (alkaline phosphatase)
- CTRG_01371 (phosphatidylinositol-specific phospholipase C)
- CTRG_02896 (lysophospholipase 2 precursor)
- CTRG_00821 (uncharacterized protein)
- REX3 (RNA exonuclease)
- CTRG_01510 (uncharacterized protein)
- CTRG_01513 (uncharacterized protein)
- PHO114 (Pho114p)
- CTRG_03530 (putative 3'-5' exonuclease)
- PPS1 (Pps1p)
- CTRG_03553 (mitochondrial 54S ribosomal protein mL57)
- TEP1 (putative phosphatidylinositol-3,4,5-trisphosphate 3-phosphatase)
- CTRG_01237 (cyanamide hydratase)
- CDC60 (leucine--tRNA ligase)
- CTRG_00902 (histidine phosphatase family protein)
- SPO1 (putative carboxylic ester hydrolase)
- PHO81 (Pho81p)
- CTRG_02963 (halotolerance protein HAL2)
- SAC1 (phosphatidylinositol-3-phosphatase)
- PLC2 (Plc2p)
- DCR1 (ribonuclease III)
- CTRG_05126 (histidinol-phosphatase)
- CTRG_05609 (putative endodeoxyribonuclease)
- NAM2 (leucine--tRNA ligase)
- CTRG_05447 (uncharacterized protein)
- CTRG_00781 (ribonuclease P/MRP protein subunit)
- CTRG_00820 (uncharacterized protein)
- CTRG_03101 (fructose-2,6-bisphosphatase)
- PIF1 (DNA helicase)
- AFL1 (inositol polyphosphate kinase)
- CTRG_05597 (uncharacterized protein)
- PTP3 (tyrosine protein phosphatase)
- PPZ1 (salt homeostasis regulator)
- SIW14 (putative tyrosine protein phosphatase)
- LIP1 (Lip1p)
- MRE11 (MRX complex nuclease subunit)
- CTRG_02897 (lysophospholipase 2 precursor)
- PTC2 (type 2C protein phosphatase)
- CET1 (polynucleotide 5'-phosphatase)
- SOL3 (6-phosphogluconolactonase)
- DNA2 (bifunctional ATP-dependent DNA helicase/ssDNA endodeoxyribonuclease)
- PLB3 (lysophospholipase)
- TPS2 (trehalose-phosphatase)
- PLB5 (Plb5p)
- MRPL3 (mitochondrial 54S ribosomal protein mL44)
- PDE2 (3',5'-cyclic-nucleotide phosphodiesterase)
- CTRG_03237 (phosphatidylinositol-3-phosphatase)
- CTRG_03968 (uncharacterized protein)
- CTRG_01770 (uncharacterized protein)
- LTP1 (tyrosine protein phosphatase)
- CTRG_01633 (uncharacterized protein)
- KEM1 (chromatin-binding exonuclease)
- DAL1 (allantoinase)
- CTRG_01511 (uncharacterized protein)
- CTRG_02553 (uncharacterized protein)
- CTRG_01743 (putative phosphoric monoester hydrolase)
- REX2 (Rex2p)
- CTRG_05888 (S-formylglutathione hydrolase)
- ATG15 (triglyceride lipase)
- CTRG_02415 (uncharacterized protein)
- CTRG_02213 (ribonuclease H family protein)
- CTRG_02734 (phosphatidylinositol-3,5-bisphosphate 5-phosphatase)
- PTC6 (type 2C protein phosphatase)
- CTRG_03052 (lipase family protein)
- CTRG_03261 (poly(A)-specific ribonuclease)
- CPP1 (tyrosine/serine/threonine protein phosphatase)
- PDE1 (3',5'-cyclic-nucleotide phosphodiesterase PDE1)
- CTRG_06220 (phosphatase)
- CTRG_00797 (5'-deoxynucleotidase)
- CTRG_00666 (2',3'-cyclic-nucleotide 3'-phosphodiesterase)
- MIH1 (putative tyrosine protein phosphatase)
- PTC7 (type 2C protein phosphatase)
- CTRG_04637 (bifunctional fructose-2,6-bisphosphate 2-phosphatase/6-phosphofructo-2-kinase)
- PPG1 (putative serine/threonine-protein kinase)
- YVH1 (tyrosine protein phosphatase)
- RRP6 (exosome nuclease subunit)
- DOA1 (Doa1p)
- CTRG_02626 (Mg-dependent acid phosphatase)
- SIT4 (type 2A-related serine/threonine-protein phosphatase)
- CTRG_04313 (N-acetylphosphatidylethanolamine-hydrolyzing phospholipase D)
- RAT1 (ssRNA exonuclease)
- ISN1 (IMP 5'-nucleotidase)
- PTC5 (type 2C protein phosphatase)
- OCA1 (putative tyrosine protein phosphatase)
- GDE1 (glycerophosphocholine phosphodiesterase)
- LIP7 (Lip7p)
- CTRG_00395 (uncharacterized protein)
- CTRG_06175 (uncharacterized protein)
- PLB4.5 (Plb4.5p)
- CTRG_02964 (uncharacterized protein)
- CTRG_01282 (uncharacterized protein)
- CTRG_03885 (uncharacterized protein)
- PHO8 (Pho8p)
- CTRG_02805 (phosphatidylglycerol phospholipase)
- CTRG_05289 (phosphoinositide 5-phosphatase)
- TES1 (Tes1p)
- CTRG_01277 (putative acireductone synthase)
- SER2 (phosphoserine phosphatase)
- CDL1 (Cdl1p)
- TPD3 (protein phosphatase 2A structural subunit)
- PTC1 (type 2C protein phosphatase)
- CTRG_00033 (putative lipase)
- CTRG_00935 (3'-5'-exodeoxyribonuclease)
- CTRG_00760 (isoleucine--tRNA ligase)
- CTRG_02799 (lipase 1 precursor)
- PPH21 (phosphoprotein phosphatase 2A catalytic subunit)
- CTRG_02673 (uncharacterized protein)
- CTRG_00933 (aminoacyl-tRNA hydrolase)
- INP51 (phosphoinositide 5-phosphatase)
- PLC1 (phosphatidylinositol phospholipase C)
- CTRG_02894 (lysophospholipase 2 precursor)
- PHO15 (4-nitrophenylphosphatase)
- VAS1 (valine--tRNA ligase)
- CTRG_05752 (ribonuclease H family protein)
- CTRG_00890 (histidine phosphatase family protein)
- ILS1 (isoleucine--tRNA ligase)
- PTP1 (tyrosine protein phosphatase)
- TES15 (Tes15p)
- CTRG_04870 (tyrosine/serine/threonine protein phosphatase)

Identifier: GO:0016788
Synonyms: esterase activity
Parent terms: is a hydrolase activity
Child terms with annotated genes: exonuclease activity (10); sulfuric ester hydrolase activity (1); lipase activity (22); thiolester hydrolase activity (9); DNA endonuclease activity, producing 5'-phosphomonoesters (4); RNA endonuclease activity producing 5'-phosphomonoesters, hydrolytic mechanism (14); double-stranded RNA-specific ribonuclease activity (7); phosphoric ester hydrolase activity (75); flap endonuclease activity (1); carboxylic ester hydrolase activity (21)
